Organism: Homo sapiens
Source: Human Phenotype Ontology gene annotations

Genes with this phenotype in their diseases (2):
- FAAP100 (FA core complex associated protein 100): Fanconi anemia complementation group X (OMIM:621258, 2/3)
- LMBR1 (limb development membrane protein 1): acheiropody (OMIM:200500, very frequent)

Phenotype: Absent forearm
Identifier: HP:0005632
Parent terms: is a Abnormal forearm morphology
